Cell Proliferation(Hwang Etal Bjc2007)
Homo sapiens, miEAA, TAM Function precursor

microRNAs (4):
- hsa-mir-17
- hsa-mir-18a
- hsa-mir-19a
- hsa-mir-20a
